ZSCAN12 human tf ARCHS4 coexpression
Homo sapiens, Enrichr library ARCHS4 TFs Coexp

Set type: genes whose expression correlates most with the named gene across public RNA-seq samples
Resource: http://amp.pharm.mssm.edu/archs4

Genes (299):
AASDHPPT, AC005176.2, AC011290.5, AC110926.4, AC156455.2, ADGRG2, AGO3, ALG11, AMD1P4, ANKDD1A, AP006285.1, AP006285.2, AP1AR, AP4S1, ATAD2B, ATAT1, ATP6AP1L, BEND5, BMS1P2, BNIP3P28, BOLA3P4, BTF3L4, BTNL10P, C18orf32, C1orf167,
C2orf81, C2orf92, C6orf62, C9orf72, CBX5, CCDC150, CCDC30, CCDC90B, CCNJ, CD200, CDH2, CEACAM22P, CEP290, CHAF1B, CHD7, CHRNA7, CNKSR3, CNOT7, CRMP1, CRPPA, CT83, CTD-2542C24.2, CXADR, CYP2AB1P, CYP3A43,
DAAM1, DLX2, DLX5, DPYSL2, DRAXIN, DYNC2LI1, DZANK1, ELAVL4, EPHA3, EPM2AIP1, EYA3, F2RL3, FAM153CP, FAM221A, FAM229B, FBXO48, FGF22, FLJ42102, FNBP1L, FZD3, GABRA2, GABRR2, GDAP2, GFOD2, GNAI3,
GRM7, GSTA4, GTF2IRD2, GYG2P1, H2BC16P, H3-3B, HDAC2, HMGB1P39, HNRNPC, HSDL1, HSPA4L, IPO5P1, IZUMO2, KB-1980E6.2, KBTBD6, KCNH7, KCTD19, KIFAP3, KLHL7, KLHL9, KMT2E, LETM2, LINC02210, LMO1, LRRC34,
LRRC74BNL, LRRTM4, LTN1, MAP1B, MAP2, MAP3K13, MAPK1IP1L, MCF2L2, MDS2, MED17, METTL2B, METTL6, MLLT11, MOB4, MPLKIP, MRPL42, MRPS17P1, MTBP, NICN1, NIM1K, NKIRAS1, NME6, NPFFR1, NREP, NSUN6,
NUP93, NXPH1, NYAP2, OR7D2, ORC4, OTUD3, PARP2, PCDHA10, PCDHA9, PCDHB2, PDCD6IPP2, PDE4C, PDIK1L, PGBD4, PKD1L2, PLEKHD1, POMK, PSPHP1, PTP4A1, RBM7, RFX3, RHOT1P3, RIMKLB, RND3, RO60,
ROBO2, RP11-1016B18.1, RP11-111M22.2, RP11-15G8.1, RP11-15H20.8, RP11-17M15.2, RP11-208G20.2, RP11-217O12.1, RP11-2I17.1, RP11-307A17.2, RP11-348H3.2, RP11-34P1.1, RP11-386I23.1, RP11-44F14.1, RP11-466F5.6, RP11-551L14.4, RP11-566K19.12, RP11-570L14.1, RP11-586D19.1, RP11-641C17.4, RP11-726G23.12, RP11-74M13.4, RP11-78F17.3, RP11-927P21.9, RP3-395C13.1,
RP4-673D20.3, RP5-1000K24.2, RPL29P25, RRN3P1, RRP8, RSPRY1, RUFY2, SAMD8, SANBR, SBNO1, SCML2, SEC22A, SFXN2, SIKE1, SKP1, SLC14A2, SLC16A14, SLC25A5P5, SLC30A2, SLC35E2A, SLC60A2, SLC9C2, SOX11, SOX4, SP9,
SRARP, SRGAP3, SRP9, SSBP2, SSTR2, ST6GAL2, STMN1, TAF1L, TAS2R20, TBCE, TBP, TLCD5, TMC7, TMEM116, TMEM167A, TMEM192, TMEM213, TMEM266, TMEM68, TP53BP1, TRAPPC2, TRMT10B, TSLIG3C, TSSC2, TTC3,
TTC5, TUBA1A, TUBB2B, UBE2D3, UBXN2A, UNC5D, UQCRHL, VBP1, VN1R110P, VN1R7P, WDR17, WDR73, WSB1, XPNPEP3, YWHAQ, YWHAQP5, ZBTB25, ZBTB8A, ZBTB8B, ZCCHC7, ZFP82, ZFPM2, ZMYM5, ZNF10, ZNF140,
ZNF146, ZNF254, ZNF273, ZNF292, ZNF337, ZNF382, ZNF397, ZNF419, ZNF426, ZNF43, ZNF431, ZNF451, ZNF460, ZNF470, ZNF506, ZNF514, ZNF548, ZNF559-ZNF177, ZNF566, ZNF567, ZNF583, ZNF585A, ZNF627, ZNF665, ZNF674,
ZNF681, ZNF682, ZNF684, ZNF713, ZNF714, ZNF716, ZNF718, ZNF738, ZNF766, ZNF773, ZNF788P, ZNF791, ZNF793, ZNF8, ZNF821, ZNF829, ZNF843, ZNF850, ZNF891, ZNF90P2, ZNF969P, ZNF99, ZSCAN30, ZYG11A
